Gene set: Hydatidiform Mole
Species: Homo sapiens
Database: Enrichr library DisGeNET
Set type: genes associated with a disease
Resource: https://www.disgenet.org

Genes (82):
- ZFP57 (ZFP57 zinc finger protein)
- IGFBP1 (insulin like growth factor binding protein 1)
- HIC1 (HIC ZBTB transcriptional repressor 1)
- ERBB2 (erb-b2 receptor tyrosine kinase 2)
- APOB (apolipoprotein B)
- PSG8 (pregnancy specific beta-1-glycoprotein 8)
- CSF1R (colony stimulating factor 1 receptor)
- ZBTB16 (zinc finger and BTB domain containing 16)
- GH1 (growth hormone 1)
- ZBTB7A (zinc finger and BTB domain containing 7A)
- PSMB9 (proteasome 20S subunit beta 9)
- EGF (epidermal growth factor)
- TERC (telomerase RNA component)
- HOXC12 (homeobox C12)
- NANOG (Nanog homeobox)
- CGB1 (chorionic gonadotropin subunit beta 1)
- INSL4 (insulin like 4)
- CHGB (chromogranin B)
- PSG6 (pregnancy specific beta-1-glycoprotein 6)
- SRGAP3 (SLIT-ROBO Rho GTPase activating protein 3)
- PAK1 (p21 (RAC1) activated kinase 1)
- KISS1 (KiSS-1 metastasis suppressor)
- NLRP7 (NLR family pyrin domain containing 7)
- KISS1R (KISS1 receptor)
- PPARG (peroxisome proliferator activated receptor gamma)
- HOXC13 (homeobox C13)
- HOXC4 (homeobox C4)
- HOXC8 (homeobox C8)
- HOXC@ (homeobox C cluster)
- FTL (ferritin light chain)
- CASP10 (caspase 10)
- MMP2 (matrix metallopeptidase 2)
- CIB2 (calcium and integrin binding family member 2)
- LEP (leptin)
- ERVW-1 (endogenous retrovirus group W member 1, envelope)
- BCL2 (BCL2 apoptosis regulator)
- KHDC3L (KH domain containing 3 like, subcortical maternal complex member)
- NLRP2 (NLR family pyrin domain containing 2)
- PSG5 (pregnancy specific beta-1-glycoprotein 5)
- TP53 (tumor protein p53)
- ZACN (zinc activated ion channel)
- PSG2 (pregnancy specific beta-1-glycoprotein 2)
- AKIRIN2 (akirin 2)
- ADA (adenosine deaminase)
- KRT31 (keratin 31)
- IGF2 (insulin like growth factor 2)
- CGB3 (chorionic gonadotropin subunit beta 3)
- HOXC5 (homeobox C5)
- CORO1A (coronin 1A)
- POU5F1 (POU class 5 homeobox 1)
- SRGAP2 (SLIT-ROBO Rho GTPase activating protein 2)
- CGB8 (chorionic gonadotropin subunit beta 8)
- TEP1 (telomerase associated protein 1)
- EGFR (epidermal growth factor receptor)
- CDKN1C (cyclin dependent kinase inhibitor 1C)
- IGH (immunoglobulin heavy locus)
- LGALS1 (galectin 1)
- TERT (telomerase reverse transcriptase)
- PPP1R13B (protein phosphatase 1 regulatory subunit 13B)
- HSPA5 (heat shock protein family A (Hsp70) member 5)
- STAT3 (signal transducer and activator of transcription 3)
- CGB5 (chorionic gonadotropin subunit beta 5)
- HPSE2 (heparanase 2 (inactive))
- PSCA (prostate stem cell antigen)
- HYMAI (hydatidiform mole associated and imprinted)
- SPP1 (secreted phosphoprotein 1)
- BRMS1 (BRMS1 transcriptional repressor and anoikis regulator)
- HOXC6 (homeobox C6)
- ERV3-1 (endogenous retrovirus group 3 member 1, envelope)
- GKN1 (gastrokine 1)
- IGF1 (insulin like growth factor 1)
- PLAGL1 (PLAG1 like zinc finger 1)
- ASCL2 (achaete-scute family bHLH transcription factor 2)
- HLA-DRB1 (major histocompatibility complex, class II, DR beta 1)
- MCL1 (MCL1 apoptosis regulator, BCL2 family member)
- HOXC9 (homeobox C9)
- CGB2 (chorionic gonadotropin subunit beta 2)
- HLA-DOA (major histocompatibility complex, class II, DO alpha)
- BDNF (brain derived neurotrophic factor)
- TP53BP2 (tumor protein p53 binding protein 2)
- PSG10P (pregnancy specific beta-1-glycoprotein 10, pseudogene)
- TIMP3 (TIMP metallopeptidase inhibitor 3)
